bud outgrowth involved in lung branching
Homo sapiens, Gene Ontology annotations

The process in which a region of the lung epithelium initiates an outgrowth.

Identifier: GO:0060447
Synonyms: bud formation involved in lung branching
Parent terms: is a branch elongation of an epithelium; part of epithelial tube branching involved in lung morphogenesis
Aspect: biological process
Evidence codes: IDA direct assay

Genes annotated directly (1):
- FGF10 (fibroblast growth factor 10): acts upstream of or within, IDA PMID:9740653
